# ZFAT human tf ARCHS4 coexpression

Organism: Homo sapiens
Source: Enrichr library ARCHS4 TFs Coexp
Set type: genes whose expression correlates most with the named gene across public RNA-seq samples
Resource: http://amp.pharm.mssm.edu/archs4

Genes (299):
AC004987.9, AC130709.1, ACKR5, ACSBG2, ACTL7A, ACTL7B, ACTRT2, ADAM12, ADAM32, ADAM6, AKAP13, AKAP4, AL023806.1, AL121578.7, ALMS1, ALPK1, ANKRD20A19P, ANKRD33B, ANKRD53, ANTXRL, B4GALNT2, BCL2, BPIFA3, BTLA, C10orf62,
C11orf42, C16orf78, C16orf82, C20orf141, C20orf204, C21orf140, C2orf78, C3orf22, CA6, CABS1, CALR3, CAPZA3, CBY2, CCDC125, CCDC169, CCDC185, CCDC188, CCDC196, CCDC54, CCDC63, CCDC9, CD22, CD80, CFAP144P1, CFLAR,
CIMAP1D, CLEC16A, CLEC17A, CLPB, CRISP2, CSH1, CSH2, CSHL1, CSPG4P13, CST13P, CST5, CTA-246H3.8, CTB-134H23.2, CTD-2008P7.6, CYB5R4, CYP19A1, DCAF1, DDHD1, DNAJB8, DNAJC4, DOCK2, DRICH1, DUSP21, EBI3, EIF2AK3,
ELOA2, ERVW-1, EVX2, FAM153A, FAM187B, FAM238B, FAM241A, FBXO10, FBXO15, FCER2, FCRL5, FNBP1, FNDC8, FSCB, GADL1, GARIN1B, GARIN2, GARIN3, GARIN4, GARIN5B, GARIN6, GCSAM, GH2, GIGYF2, GOLGA2P11,
GOLGA2P6, GOLGA6B, GOLGA6C, GOLGA6D, GOLGA6L10, GOLGA6L2, GOLGA6L22, GOLGA6L3P, GOLGA6L5P, GOLGA6L7, GOLGA8F, GOLGA8G, GOLGA8O, GPR15, GPR78, GTF2IP12, GTF2IP20, GTSF1L, H1-7, H1-9P, HERC1, HLA-DQA1, HLA-F, HOMER2P1, HOMER2P2,
HSD3B1, HSFY2, HTN1, HTN3, IKZF2, IL21R, IRF4, KIF2B, KYNU, LCN1, LELP1, LIMD1, LMNTD2, LNPEP, LOXHD1, LPIN1, LRRC37A4P, LRRC74A, LRTM3, LY75, MCOLN2, MKNK2, MROH5, MS4A14, MYO1G,
NPIPB4, NR4A3, NSUN4, ODF1, OR2H1, PAPPA, PAPPA2, PCSK4, PIK3R6, POLR1HASP, POU2AF1, PPP1R2C, PRB2, PRB3, PRB4, PRH1, PRH2, PRM1, PRM2, PRR30, PRR4, PRSS37, PRSS51, PRSS58, PSG1,
PSG11, PSG3, PSG4, PSG6, PSG7, PSG8, PSG9, RFTN1, RGPD3, RNF133, RNF148, RNF151, RP11-100G15.12, RP11-1023L17.2, RP11-104H15.12, RP11-114H24.2, RP11-124L9.2, RP11-1379J22.7, RP11-160C18.2, RP11-244K5.6, RP11-249L12.1, RP11-24M17.5, RP11-266L9.3, RP11-274B21.2, RP11-294C11.11,
RP11-384K6.6, RP11-402G3.5, RP11-403F21.4, RP11-404K5.2, RP11-457D20.2, RP11-483E23.2, RP11-486O13.5, RP11-505K9.4, RP11-526D8.7, RP11-527L4.9, RP11-566K19.5, RP11-574M7.1, RP11-578F21.4, RP11-613H2.1, RP11-69H7.2, RP11-726G1.1, RP11-727F15.14, RP11-798K23.3, RP11-848G14.5, RP11-91K8.4, RP11-98J23.1, RP13-254B10.1, RP5-860F19.8, SEMA3G, SEMA7A,
SEPTIN4, SLC9A1, SLFNL1, SMCP, SMR3B, SOX30, SPACA4, SPANXN2, SPATA3, SPATA31A1, SPATA31C1, SPATA31C2, SPATA31D1, SPATA31D3, SPATA31D4, SPATA31D5P, SPATA31E1, SPATA31F1, SPATA31F2P, SPATA32, SPATC1, SPEM1, SPEM2, SPPL2C, SPZ1,
SRRM5, STPG3, SUMO1P1, SVEP1, SZT2, TBATA, TBC1D26, TBC1D28, TBC1D29P, TBC1D3B, TBC1D3G, TBC1D3P1, TEX35, TEX44, TFEB, TIGD1, TLR7, TMCO5A, TMCO5B, TMEM191C, TNFRSF13B, TNFRSF8, TNP1, TNP2, TPD52L3,
TPPP2, TRIM17, TRIM42, TRPV6, TSKS, TSSK1B, TSSK2, TSSK6, TTC34, TTLL8, TUT7, TXNDC2, U51561.1, UBE2U, UBL4B, UBQLN3, USP6, VN1R32P, WDFY4, ZBTB32, ZC3H11D, ZDHHC19, ZNF471, ZNF646
